# methoxsalen

Organism: Homo sapiens
Source: DSigDB
Evidence: PubChem bioassay activity

Targets (7):
- CYP2C19 (cytochrome P450 family 2 subfamily C member 19)
- CYP2D6 (cytochrome P450 family 2 subfamily D member 6 (gene/pseudogene)): Potency 5.0119 uM
- CYP3A4 (cytochrome P450 family 3 subfamily A member 4): Potency 6.3096 uM; Potency 12.5893 uM
- ABCB1 (ATP binding cassette subfamily B member 1)
- AHR (aryl hydrocarbon receptor): Potency 0.3758 uM; AhR Potency (uM) 0.485577 uM
- ESR1 (estrogen receptor 1): Potency 4.3935 uM; Potency 25.1189 uM; Ratio Potency (uM) 55.2907 uM
- CYP1A2 (cytochrome P450 family 1 subfamily A member 2)
